protein demethylation
Mus musculus, Gene Ontology annotations

The removal of a methyl group, from a protein amino acid. A methyl group is derived from methane by the removal of a hydrogen atom.

Identifier: GO:0006482
Synonyms: protein amino acid demethylation
Parent terms: is a protein dealkylation; is a demethylation
Aspect: biological process
Evidence codes: ISO sequence orthology; ISS sequence or structural similarity

Genes annotated directly (1):
- Phf2 (PHD finger protein 2): involved in, ISS; ISO
